peptidyl-lysine N6-acetylation
Rattus norvegicus, Gene Ontology annotations

The acetylation of the peptidyl-lysine of proteins to form the derivative peptidyl-N6-acetyl-L-lysine.

Identifier: GO:0018003
Parent terms: is a internal peptidyl-lysine acetylation
Aspect: biological process
Evidence codes: ISS sequence or structural similarity

Genes annotated directly (1):
- Nat8 (N-acetyltransferase 8): involved in, ISS
